Organism: Macaca mulatta
Source: Gene Ontology annotations
Aspect: molecular function
Evidence codes: IBA biological aspect of ancestor; IEA electronic annotation; ISS sequence or structural similarity

Genes annotated directly (5):
- METAP2: enables, IBA; IEA
- LTA4H (leukotriene A4 hydrolase): enables, IBA; IEA
- XPNPEP3: enables, IBA; IEA
- CTSH (cathepsin H): enables, IEA; ISS
- BLMH (bleomycin hydrolase): enables, IEA; IBA

Genes annotated directly: enables, IEA (17):
- NAALADL1 (N-acetylated alpha-linked acidic dipeptidase like 1)
- DNPEP
- RNPEP
- LNPEP
- LVRN (laeverin)
- METAP1
- ENPEP
- XPNPEP1
- XPNPEP2
- NPEPPS
- KDM8 (lysine demethylase 8)
- ERAP2
- PLBD1 (phospholipase B domain containing 1)
- LAP3
- ANPEP
- TRHDE (thyrotropin releasing hormone degrading enzyme)
- ERAP1

Further genes annotated to more specific terms (7):
MMP16, ACTMAP, RNPEPL1, AOPEP, METAP1D, MMP14, PEPD

GO term: aminopeptidase activity
Catalysis of the hydrolysis of a single N-terminal amino acid residue from a polypeptide chain.
Identifier: GO:0004177
Parent terms: is a exopeptidase activity
Child terms with annotated genes: glutamyl aminopeptidase activity (1); initiator methionyl aminopeptidase activity (4); alanyl aminopeptidase activity (2); cysteine-type aminopeptidase activity (2); metalloaminopeptidase activity (23)
